# GOMF_PROLINE_SODIUM_SYMPORTER_ACTIVITY

Organism: Homo sapiens
Source: MSigDB 2026.2.Hs, GO molecular function

proline:sodium symporter activity

Members (7):
- SLC6A7 (solute carrier family 6 member 7)
- SLC38A1 (solute carrier family 38 member 1)
- SLC38A4 (solute carrier family 38 member 4)
- SLC6A20 (solute carrier family 6 member 20)
- SLC6A17 (solute carrier family 6 member 17)
- SLC38A2 (solute carrier family 38 member 2)
- SLC6A15 (solute carrier family 6 member 15)

Exact source: GO:0005298
